microRNA set: UUGAAAC
Species: Homo sapiens
Database: miEAA, miRBase Seed family mature

microRNAs (1):
- hsa-miR-510-3p
